# suppurative otitis media

Organism: Rattus norvegicus
Source: Alliance of Genome Resources disease annotations
Evidence codes: IEA electronic annotation

A otitis media which involves inflammation of the middle ear with infected effusion containing pus.

Associated genes (3):
- Ifng (interferon gamma): marker via orthology, IEA based on IFNG (Hsa)
- Tlr2 (toll-like receptor 2): marker via orthology, IEA based on TLR2 (Hsa)
- Tlr4 (toll-like receptor 4): marker via orthology, IEA based on TLR4 (Hsa)

Identifier: DOID:11506
Synonyms: otitis media with effusion - purulent; Purulent Otitis Media
Parent terms: is a otitis media; is a Suppuration
